# CLEC10A+ dendritic cell, Spleen

Organism: Homo sapiens
Source: CellMarker 2.0
Tissue: Spleen
Condition: normal

Marker genes (8):
- C1QA (complement C1q A chain): experiment (PMID 34872616)
- C1QB (complement C1q B chain): experiment (PMID 34872616)
- CD1C (CD1c molecule): experiment (PMID 34872616)
- CD74 (CD74 molecule): experiment (PMID 34872616)
- CLEC10A (C-type lectin domain containing 10A): experiment (PMID 34872616)
- CST3 (cystatin C): experiment (PMID 34872616)
- FCER1A (Fc epsilon receptor Ia): experiment (PMID 34872616)
- LYZ (lysozyme): experiment (PMID 34872616)

Papers: geneBasis: an iterative approach for unsupervised selection of targeted gene panels from scRNA-seq. Genome biology 2021 (PMID 34872616)
